MP_INTRAVENTRICULAR_BLOCK
Mus musculus, MSigDB 2026.2.Mm, Mammalian Phenotype Ontology

absent or delayed conduction within the ventricular conducting system or in the ventricular myocardium

Exact source: MP:0010560

Members (75):
- Mir1a-2 (microRNA 1a-2)
- Smim20 (small integral membrane protein 20)
- Pcm1 (pericentriolar material 1)
- Nkx2-5 (NK2 homeobox 5)
- C2cd4a (C2 calcium-dependent domain containing 4A)
- Dmd (dystrophin, muscular dystrophy)
- Lemd2 (LEM domain containing 2)
- Mxd4 (Max dimerization protein 4)
- Gde1 (glycerophosphodiester phosphodiesterase 1)
- Ntf5 (neurotrophin 5)
- Slc41a2 (solute carrier family 41, member 2)
- Gsk3a (glycogen synthase kinase 3 alpha)
- Fbxo42 (F-box protein 42)
- Homer2 (homer scaffolding protein 2)
- Mybpc3 (myosin binding protein C, cardiac)
- Ldb3 (LIM domain binding 3)
- Tbx5 (T-box 5)
- Chrdl1 (chordin-like 1)
- Cap2 (cyclase associated actin cytoskeleton regulatory protein 2)
- Pcdhb9 (protocadherin beta 9)
- Gja5 (gap junction protein, alpha 5)
- Dusp11 (dual specificity phosphatase 11 (RNA/RNP complex 1-interacting))
- Dsp (desmoplakin)
- Zfp280d (zinc finger protein 280D)
- Eva1a (eva-1 homolog A, regulator of programmed cell death)
- Fbrsl1 (fibrosin-like 1)
- Mtmr6 (myotubularin related protein 6)
- Lmna (lamin A)
- Kcnq1 (potassium voltage-gated channel, subfamily Q, member 1)
- Pitx2 (paired-like homeodomain transcription factor 2)
- Tbx3 (T-box 3)
- Trmt1 (tRNA methyltransferase 1)
- Lep (leptin)
- Ing5 (inhibitor of growth family, member 5)
- Esrrg (estrogen-related receptor gamma)
- Rbm20 (RNA binding motif protein 20)
- Afap1l2 (actin filament associated protein 1-like 2)
- Irx3 (Iroquois related homeobox 3)
- Nos1ap (nitric oxide synthase 1 (neuronal) adaptor protein)
- Syne1 (spectrin repeat containing, nuclear envelope 1)
- Gatm (glycine amidinotransferase (L-arginine:glycine amidinotransferase))
- Psd3 (pleckstrin and Sec7 domain containing 3)
- Dsg2 (desmoglein 2)
- Il25 (interleukin 25)
- Mir1a-1 (microRNA 1a-1)
- Scn1a (sodium channel, voltage-gated, type I, alpha)
- Foxo3 (forkhead box O3)
- Ino80 (INO80 complex subunit)
- Scn5a (sodium channel, voltage-gated, type V, alpha)
- Gja1 (gap junction protein, alpha 1)
- Pierce2 (piercer of microtubule wall 2)
- Vcl (vinculin)
- Vegfa (vascular endothelial growth factor A)
- Scube3 (signal peptide, CUB domain, EGF-like 3)
- Gtf2h3 (general transcription factor IIH, polypeptide 3)
- Nalf1 (NALCN channel auxiliary factor 1)
- Hopx (HOP homeobox)
- Klf16 (Kruppel-like transcription factor 16)
- Fam13b (family with sequence similarity 13, member B)
- Idua (iduronidase, alpha-L)
- Svep1 (sushi, von Willebrand factor type A, EGF and pentraxin domain containing 1)
- Gba1 (glucosylceramidase beta 1)
- Thra (thyroid hormone receptor alpha)
- Usp35 (ubiquitin specific peptidase 35)
- Eno2 (enolase 2, gamma neuronal)
- Fnip1 (folliculin interacting protein 1)
- Frmd6 (FERM domain containing 6)
- Gria2 (glutamate receptor, ionotropic, AMPA2 (alpha 2))
- Calm1 (calmodulin 1)
- Mylk3 (myosin light chain kinase 3)
- Rangrf (RAN guanine nucleotide release factor)
- Setd2 (SET domain containing 2)
- Mto1 (mitochondrial tRNA translation optimization 1)
- Nsun5 (NOL1/NOP2/Sun domain family, member 5)
- Asxl2 (ASXL transcriptional regulator 2)
